Organism: Homo sapiens
Source: CellMarker 2.0
Tissue: Liver
Condition: normal

Marker genes (1):
- PTPRC (protein tyrosine phosphatase receptor type C): reported as CD45; experiment (PMID 35432320)

Cell type: Pan leukocyte, Liver
Papers: Adaptation of Imaging Mass Cytometry to Explore the Single Cell Alloimmune Landscape of Liver Transplant Rejection. Frontiers in immunology 2022 (PMID 35432320)
